CK1E
Homo sapiens, Harmonizome dataset Kinase Library Serine Threonine Kinome Atlas

casein kinase 1, epsilon. The protein encoded by this gene is a serine/threonine protein kinase and a member of the casein kinase I protein family, whose members have been implicated in the control of cytoplasmic and nuclear processes, including DNA replication and repair. The encoded protein is found in the cytoplasm as a monomer and can phosphorylate a variety of proteins, including itself. This protein has been shown to phosphorylate period, a circadian rhythm protein. Two transcript variants encoding the same protein have been found for this gene. [provided by RefSeq, Feb 2014] (NCBI Entrez Gene Database, 1454)

Set type: kinase
Association: substrate-kinase associations from high-thorughput phosphoproteomics data
Measurement: protein phosphorylation by PSPA

Genes (100):
FLOT1, IRS1, TMEM63A, VAMP8, PECAM1, SIRT1, WNK1, YLPM1, GFAP, TTN, ZNF106, TNS1, DBF4, NES, PRDM2, MINK1, EIF1AX, EIF1AY, CHD7, RRP1B, CDK13, RBMY1B, RBMY1E, RBMY1D, IL17RA,
DAPP1, RANBP1, HDGFL2, TMEM38B, PPM1G, MYO18A, TTC7A, CARMIL1, PRPF38A, MYPN, RD3, ATAD2B, ANKIB1, NR1I2, OSBPL8, KIAA1671, SON, MADD, EGFR, EIF2A, TENT4A, PTPRU, AGL, CLIP1, TGIF2,
SORBS1, MAPT, ZCCHC17, PHF3, DSP, PKIB, RBMY1J, NASP, TECPR2, NSD3, DHX16, TEAD1, MAP6, ARHGEF37, JPT2, HDDC2, MEAF6, WDR13, CD247, SCRIB, NUDC, DOCK5, CAMSAP1, ITGB3, FAM8A1,
ERICH5, SGIP1, NEFH, PSAT1, STAG1, ISLR2, TET3, CTIF, RIOK2, UPK3BL1, OSBPL10, JMJD1C, GNB5, TNS2, PWWP2A, TMEM108, ATXN1L, PRR15L, EXOSC3, USP39, TFAM, RCC2, SMG1, ADAM22, RBMY1A1
